ABalapap
Caenorhabditis elegans, WormBase anatomy annotations

embryonic cell

Identifier: WBbt:0006562
Parent terms: is a embryonic cell

Genes expressed here (4):
- hlh-2 (Helix-loop-helix protein hlh-2): WBPaper00002826
- elt-6 (Transcription factor elt-6): WBPaper00004833
- egl-18 (Putative transcription factor egl-18): WBPaper00004833
- hcp-3 (Histone H3-like centromeric protein hcp-3): uncertain, WBPaper00005281

Genes expressed here: WBPaper00040986 (28):
aptf-4, attf-2, B0310.2, C50F7.5, ceh-32, ceh-43, cnd-1, eef-1A.1, egl-27, F16B12.6, fkh-4, glp-1, hmg-1.2, isw-1, lin-13, lsy-27, mep-1, mml-1, myrf-2, R144.3, ref-1, sdz-28, swsn-7, T22C8.3, tbx-11,
tbx-9, tlp-1, ZK185.1
